Gene list: ROXITHROMYCIN
Species: Homo sapiens
Database: Harmonizome dataset DGIdb Drug Targets 2026
Link: https://dgidb.org/results?searchType=drug&searchTerms=ROXITHROMYCIN
Set type: drug
Association: protein-drug associations by data aggregation and curation
Measurement: association by data aggregation

Genes (9):
AMOT, CCL11, CYP3A4, CD86, CD80, F2RL1, XDH, IL2, MLNR
